Organism: Homo sapiens
Source: miEAA, MNDR precursor

microRNAs (1):
- hsa-mir-155

microRNA set: Encephalitis
